Hypoplastic right heart syndrome
Homo sapiens, Enrichr library Rare Diseases AutoRIF Gene Lists

Set type: genes associated with a disease
Resource: https://amp.pharm.mssm.edu/geneshot/

Genes (103):
CR1, TBX5, PENK, LPA, CDC25A, PCCA, OFD1, WASL, POLK, ARSA, DIABLO, NUCLEOLIN, SP2, PITX2, DAO, CXCL12, CFD, NSDHL, HAND2, NAPA, INHA, BMP7, SOS1, CXCR4, CDH2,
HP, GJA1, BMP5, MCC, BSX, INS, NKX2-5, EFS, CTNNB1, CTRL, PRRX2, ABO, IRX3, AMH, SRI, RAN, FLI1, ACVR2A, SMYD1, GDF3, STS, EED, PDF, AGA, ECD,
ERBB4, TBX3, KIT, LBH, DHX34, APCS, BMP2, MEF2C, GATA4, SP1, CAD, BMPER, MPI, CHUK, MYH6, MAL, ETS1, MESP1, ARHGAP35, KY, IDE, NOTCH1, BMP3, ANG, AMHR2,
WNT1, ITGB8, BAD, TGFB1, RBFOX2, ACE, HAND1, NODAL, GLS, ACVRL1, PTPRC, COIL, ARHGAP32, SRF, LSR, SOX7, SLC8A2, PVR, ERAS, MEIS3, PTER, MX1, MCPH1, MSC, NPAS1,
TTPA, PTS, MSN
